GO term: 2-alkenal reductase [NAD(P)H] activity
Species: Gallus gallus
Database: Gene Ontology annotations
Description: Catalysis of the reaction: n-alkanal + NAD(P)+ = alk-2-enal + NAD(P)H + H+.
Identifier: GO:0032440
Synonyms: 2-alkenal reductase [NAD(P)+] activity
Parent terms: is a oxidoreductase activity, acting on the CH-CH group of donors, NAD or NADP as acceptor
Aspect: molecular function
Evidence codes: IEA electronic annotation

Genes annotated directly (1):
- PTGR1 (Prostaglandin reductase 1): enables, IEA
